Set: TPR
Species: Homo sapiens
Database: Harmonizome dataset MSigDB Cancer Gene Co-expression Modules
Description: translocated promoter region, nuclear basket protein. This gene encodes a large coiled-coil protein that forms intranuclear filaments attached to the inner surface of nuclear pore complexes (NPCs). The protein directly interacts with several components of the NPC. It is required for the nuclear export of mRNAs and some proteins. Oncogenic fusions of the 5' end of this gene with several different kinase genes occur in some neoplasias. [provided by RefSeq, Jul 2008] (NCBI Entrez Gene Database, 7175)
Link: http://www.broadinstitute.org/gsea/msigdb/cards/MORF_TPR
Set type: co-expressed gene
Association: gene-gene associations by co-expression of genes across collections of microarray samples
Measurement: gene expression by microarray or RNA-seq

Genes (174):
AGPAT1, ARCN1, ATG9A, ATRX, B4GALT3, BAG1, BAHD1, BECN1, BPHL, BRD3, BTD, CALM2, CAPRIN1, CDK13, CDK8, CDYL, CETN3, CHD3, CHD8, CLPX, CNOT2, COPA, CPSF4, CSNK1D, CSNK1G2,
CSTF3, CTR9, CUL4B, DDB1, DDX11, DDX18, DDX39A, DENND4A, DHPS, DHRS1, DHX9, DIMT1, DNAJC13, DRAP1, EML3, ENTREP3, ERCC2, EXTL3, FAF2, FANCG, FANCI, FDXR, FOXK2, FRYL, FUS,
GFUS, GGPS1, GPATCH8, GSK3B, HACL2, HTATSF1, HUWE1, IARS1, IDH3A, IGBP1, IK, ILF2, INPP5E, IRF2, JRK, KDM3B, KDM5C, KHDRBS1, KIAA0586, KLHDC10, KPNA6, MEA1, MEN1, METAP1, MFN2,
MIA2, MPST, MPV17, MR1, MRE11, MRPL28, MTX1, MYCBP, NCOA6, NELFB, NFATC2IP, NFRKB, NFYB, NKRF, NMT1, NUBP1, NUP62, NUP88, OSR1, OTUB1, PARN, PCBP1, PCGF1, PCGF2, PCM1,
PDCD10, PDXDC1, PHB1, PI4KB, PIGF, PIK3R2, PLIN3, POLR2B, PPP1CC, PPP1R11, PPP1R3D, PPP2R5E, PRKAG1, PRKCSH, PRPF4, PSMB6, PSMD11, PTGES3, PWP1, RAB11A, RAB1A, RABAC1, RABGGTA, RAD21, RAF1,
RALB, REV3L, RING1, ROCK1, RPRD2, SEC23IP, SEC31A, SETDB1, SF1, SFSWAP, SH2B1, SLC25A11, SMAD2, SNX4, SP3, SRRT, SS18, SSR1, STK38, STXBP3, SULT1A1, TAF2, TAF9, TBCE, TBPL1,
TERF2IP, TFAP4, TMEM11, TMEM94, TOR1AIP1, TPR, TRA2B, TRIM26, TSN, TTF2, TTI1, TTLL5, TUBGCP2, UBE2A, UFD1, WAPL, WWOX, XPC, XPO6, ZBTB22, ZFTRAF1, ZNF592, ZNHIT1, ZNHIT3
